# mRNA functions: processing: cap

Organism: Caenorhabditis elegans
Source: WormCat

Genes (4):
- cel-1 (mRNA guanylyltransferase)
- F44A2.5 (MIF4G domain-containing protein)
- ncbp-1 (Nuclear cap-binding protein subunit 1)
- ncbp-2 (Nuclear cap-binding protein subunit 2)
